# decreased size of the cilium in the multiciliated cell

Organism: Xenopus laevis
Source: Xenbase phenotype annotations

An abnormal reduction in the size of the cilium in the multiciliated cell.

Genes whose perturbation gives this phenotype (1):
- cfap144.L (cilia and flagella associated protein 144 L homeolog): morpholino injection PMID:30279523

Identifier: XPO:0133449
Synonyms: abnormally small cilium in multiciliated cell
